Gene set: U5 snRNP (GO:0005682)
Species: Caenorhabditis elegans
Database: WormEnrichr library GO Cellular Component GeneRIF Predicted zscore
Set type: genes predicted for the term from their co-expression with genes already linked to it

Genes (200):
act-2 Y14H12B.2 cpna-3 F23D12.2 rga-3 oma-2 edc-3 glh-3 mex-6 drp-1 nefr-1 snpc-1.2 cpg-1 puf-3 zyg-11 T22D1.5 marc-3 meg-3 ubxn-6 wdr-4 F56C9.6 F41G3.6 lotr-1 nasp-2 T13F2.6
cdt-2 rpt-1 orc-1 T05H10.1 dgtr-1 him-17 plk-1 D1044.6 ifet-1 F33G12.3 F54E12.2 klc-1 mut-7 ari-1.4 rme-2 rnp-8 glp-1 B0261.7 R04D3.3 F45F2.10 hop-1 meg-2 wee-1.3 C27D9.1 pold-1
F33E11.3 ZK973.1 meg-1 F46B6.5 F52B5.2 T05F1.2 msh-2 T12G3.6 usp28 hsr-9 pgm-3 rbg-3 C27C12.3 zwl-1 npp-10 puf-8 rad-54.L F02E8.4 hpo-40 sqv-5 meg-4 lex-1 era-1 isw-1 gon-14
K12D12.5 nos-1 mip-2 duo-3 imb-2 abi-1 dnj-5 pup-2 bath-30 puf-11 hira-1 zipt-7.1 atx-3 egg-3 F26G5.1 C08F8.3 cpb-3 tbc-2 hrde-1 gldi-5 xnd-1 npp-14 mes-1 wago-1 R119.1
eif-2A R07B7.2 fsn-1 tim-1 W05F2.6 rad-51 inx-22 puf-6 mip-1 Y43E12A.3 deps-1 sun-1 T24D1.2 H31G24.3 gyg-2 rpn-9 H04D03.2 gld-3 cye-1 pgap-1 egc-2 puf-5 ntl-2.2 cey-2 F14H3.5
ufd-3 oops-1 C50E3.5 rcor-1 egg-2 gla-3 ima-1 F31F6.2 daf-18 K09E3.7 hrpk-1 T21B10.3 har-2 ent-5 ptp-2 C17G10.1 hxk-1 ced-3 cyb-2.1 cgh-1 C49F5.6 sep-1 sumv-1 ran-3 bath-42
rmh-1 mre-11 trcs-1 memi-3 rpn-5 pos-1 cey-3 trcs-2 ZC53.1 memi-1 crml-1 C18F10.7 pash-1 gon-4 zif-1 smc-6 mina-1 mex-5 dut-1 puf-7 cec-10 cbd-1 T07C4.3 F26G1.1 nemp-1
spn-4 cyb-2.2 ima-2 mex-1 picc-1 nish-1 tcab-1 ptr-2 cdc-48.1 vps-39 msh-6 fem-3 Y24F12A.1 czw-1 aka-1 gpd-1 uba-1 W06B4.1 rpap-2 air-1 wdr-5.3 npp-9 skr-17 C50B6.3 F55A12.5
